Organism: Homo sapiens
Source: ChEA3, GTEx co-expression library
Content: the 300 genes whose expression follows the factor's most closely across GTEx samples

Co-expressed genes (300):
ENO2, STXBP1, NLGN4Y, SLC12A5, B4GALNT1, SPTBN4, GRIK2, OPCML, GPR137C, SNAP25, SH3GL2, SRRM4, KLC1, ADAM22, KLC2, CDH18, MAPK9, SCN2A, PAK5, HTR5A, KIAA0513, DIRAS2, PPFIA4, STXBP5L, CACNG2,
KCNT1, PCDHGC4, ADD2, SLC6A7, CA10, SYNGR1, ABCG4, ADAM11, TMEM151B, NMNAT2, MAP1B, PWAR6, CLVS2, KCNC1, STX1B, SLC8A2, ATP2B2, TRIM9, CNKSR2, AMER3, APBB1, ZNF25, FAM241B, OIP5-AS1, MAGEE2,
RIT2, GABRD, CALM1, IQSEC3, SNAP91, RTN1, GABRB2, KCNA1, TRIM3, BSN, NPTX1, UBAP1L, TTC7B, CDH22, DNM1, GRM1, ANK3, NDRG3, SRGAP3, ATP6V1G2, RNF112, PCLO, NRXN3, RIMS1, CAMTA1,
PRRT2, UNC80, ZNF382, ANK2, LZTS3, CACNA1B, PTPRR, ALS2, KCTD8, PKD1, RHBDL1, LINC02693, SYT4, SV2B, MICAL2, KCTD2, CCDC177, RPS6KL1, SRRM3, NRXN2, FAM131B, MAST1, RBFOX3, IGLON5, PPP2R5B,
C20orf203, AAK1, GPR158, ELAVL3, KCNJ3, GALNT9, SAMD14, TMEM240, ACTL6B, POLR3F, CPLX2, SCN2B, CDH10, C14orf132, RASGRF1, GRIA4, DNM3, MADD, CAMKK2, PCDHA5, NEUROD2, TRIM46, KRTAP5-AS1, MAPT, BEND6,
KCNK9, KCNA2, LHFPL4, EID2B, AMIGO1, CADM3, CAMK4, KCND2, POU6F1, SV2A, KCND3, DGCR5, CLASP2, NDRG4, NBEA, DYNC1I1, LINC02060, ICA1L, FSTL5, CALN1, TMEM132E, ATP2B3, PSD3, ZIC3, MICU3,
DISP2, IGSF21, STMN2, MMP24, TMEM145, PAX6, L1CAM, GARNL3, TFAP2E, CLIP3, TMEM266, AKAIN1, CAMK2B, MYT1, GPR162, FBXO44, LINC01963, CACNB4, PHEX-AS1, CPNE9, SPTAN1, GPR83, AP3B2, AJM1, PPM1H,
SYT2, SBK1, PHYHIP, MAPK8IP3, TMEM178A, VN1R1, TRIM67, TDRKH-AS1, RAB15, CNTNAP1, KIAA0087, ZIC5, GABRA1, PVALEF, SLC35F3, AMPH, KCNJ9, ADCY1, SYT3, RIPPLY2, SLC35F4, ADGRB3, TRAPPC6B, SLC24A5, WSCD2,
USP9Y, FGF9, XKR7, YPEL4, PCDHA8, STRC, CRTC1, NREP, NDST3, SKOR1, PABPC1L2A, PDZD7, LINC00304, MIR124-1HG, CLSTN1, PURG, HECTD4, PPIP5K1, SMIM13, DNM1L, DAB2IP, TIAM1, EN2, ADGRL1, GOLGA7B,
UNC5A, CACNA1A, ZBTB18, MAPK8IP2, ETV1, ZIC2, APBA2, PCBP4, VSX1, GALNT13, PCDHAC2, HTR5A-AS1, ARK2C, KRT222, MCF2L, ZNF461, BRICD5, TEF, CHN2, RUFY2, RGS11, PARP2, PRRT1, RBFOX2, IQSEC2,
SPOCK2, CELF4, RTN4R, ZFYVE28, MEGF11, RALYL, CELSR3, RASGEF1C, MTCL1, MYO5A, SHF, FGF17, ZIC4, AGAP2, CLSTN3, UNCX, NTM, TUBB4A, CAMTA2, GPRIN1, MTMR7, DOCK3, OLFM3, REEP2, SNAP25-AS1,
KCNQ2, VWC2, GAS7, MAGEE1, CNPY1, CBLN1, TLX3, KCNH1, NAP1L2, SCAMP5, PELI3, GABRA6, CCDC175, IFNA21, NOS1AP, UNC13C, SYT12, CLVS1, KIF1B, NOVA1, GPRASP3, SCRN1, GACAT2, RPAP2, GRIN2C

Transcription factor: HSFY2 (heat shock transcription factor Y-linked 2)
